# rna polymerase ii transcription repressor complex

Organism: Homo sapiens
Source: Harmonizome dataset COMPARTMENTS Text-mining Protein Localization Evidence Scores
Set type: cellular component
Association: protein-cellular component associations from automated text-mining of biomedical literature
Measurement: association by text-mining

A protein complex, located in the nucleus, that possesses activity that prevents or downregulates transcription from a RNA polymerase II promoter. (Gene Ontology, GO_0090571)

Genes (37):
- DRAP1 (DR1 associated protein 1)
- MXI1 (MAX interactor 1, dimerization protein)
- HDAC1 (histone deacetylase 1)
- MXD4 (MAX dimerization protein 4)
- GTF2B (general transcription factor IIB)
- DR1 (down-regulator of transcription 1)
- MXD1 (MAX dimerization protein 1)
- MAX (MYC associated transcriptional regulator X)
- MED7 (mediator complex subunit 7)
- MYC (MYC proto-oncogene, bHLH transcription factor)
- MED10 (mediator complex subunit 10)
- BTAF1 (B-TFIID TATA-box binding protein associated factor 1)
- MNT (MAX network transcriptional repressor)
- TAF1L (TATA-box binding protein associated factor 1 like)
- CFAP20 (cilia and flagella associated protein 20)
- IPO13 (importin 13)
- TAF1 (TATA-box binding protein associated factor 1)
- TBP (TATA-box binding protein)
- SKI (SKI proto-oncogene)
- RB1 (RB transcriptional corepressor 1)
- SIN3A (SIN3 transcription regulator family member A)
- HDAC9 (histone deacetylase 9)
- TAF8 (TATA-box binding protein associated factor 8)
- ID2 (inhibitor of DNA binding 2)
- CCND2 (cyclin D2)
- NCOR1 (nuclear receptor corepressor 1)
- ATN1 (atrophin 1)
- CSNK2A1 (casein kinase 2 alpha 1)
- H2AC20 (H2A clustered histone 20)
- H2AC18 (H2A clustered histone 18)
- H2AC19 (H2A clustered histone 19)
- PRC1 (protein regulator of cytokinesis 1)
- HDAC2 (histone deacetylase 2)
- HTT (huntingtin)
- HMGB1 (high mobility group box 1)
- XPO1 (exportin 1)
- TOP1 (DNA topoisomerase I)
